# resistance to chemicals: decreased (arsenous acid)

Organism: Saccharomyces cerevisiae S288C
Source: Saccharomyces Genome Database phenotype annotations

Genes whose perturbation gives this phenotype (1):
- CCT7 (chaperonin-containing T-complex subunit CCT7): reduction of function, classical genetics, lethal PMID:34047865

Parent terms: is a resistance to chemicals: decreased
